Set: MP_THIN_PARIETAL_BONE
Species: Mus musculus
Database: MSigDB 2026.2.Mm, Mammalian Phenotype Ontology
Description: reduced thickness of the paired membranous bones located between the frontal and occipital bones that are large, curved and quadrilateral in outline, articulate with each other at the midline in the sagittal suture, and form most of the superior and lateral aspects of the cranium
Exact source: MP:0030281

Members (7):
- Alpl (alkaline phosphatase, liver/bone/kidney)
- Fgfr3 (fibroblast growth factor receptor 3)
- Gja1 (gap junction protein, alpha 1)
- Lrp5 (low density lipoprotein receptor-related protein 5)
- Mn1 (Mn1 proto-oncogene, transcriptional regulator)
- Nell1 (NEL-like 1)
- Tnfrsf11b (tumor necrosis factor receptor superfamily, member 11b (osteoprotegerin))
